Organism: Homo sapiens
Source: Rat Genome Database disease ontology annotations
Evidence codes: EXP inferred from experiment

Genes annotated directly (1):
- NR5A2 (nuclear receptor subfamily 5 group A member 2): EXP from CTD PMID:18628394

Disease: anovulation
An ovarian disease that is characterized by the absence of ovulation.
Identifier: DOID:3781
Synonyms: anovulations
Parent terms: is a ovarian disease
